engulfment of target by autophagosome (GO:0061736)
Rattus norvegicus, miEAA, GO Annotations indirect mature

microRNAs (1):
rno-miR-503-5p
